# RP11-698N11.4

Organism: Homo sapiens
Source: miEAA, NPInter mature

microRNAs (1):
- hsa-miR-106a-3p
